METTL17
Homo sapiens, miEAA, miRTarBase mature

microRNAs (2):
- hsa-miR-18a-3p
- hsa-miR-320a-3p
